Organism: Homo sapiens
Source: Harmonizome dataset MW Enzyme Metabolite Associations
Set type: metabolite
Association: protein-metabolite associations from low-throughput or high-throughput metabolomics studies
Measurement: association by data aggregation

Genes (36):
SCP2 GCAT NAT1 ACLY PDHB NAT2 HGSNAT SAT1 MLYCD MBOAT2 HMGCL ACAA2 LPCAT2 ACSS1 HMGCS1 ALDH6A1 FASN CRAT CS DLD AANAT HMGCS2 NAGS ACAA1 DLAT
ACSS2 ACOT12 ACACB ACACA HADHB PDHA1 ACAT2 GNPNAT1 ACAT1 CHAT LPCAT1

Gene set: Acetyl-CoA
An acyl-CoA having acetyl as its S-acetyl component. (Chemical Entities of Biological Interest Ontology, CHEBI_15351)
Link: https://www.kegg.jp/entry/C00024
